Organism: Homo sapiens
Source: Harmonizome dataset Allen Brain Atlas Adult Human Brain Tissue Gene Expression Profiles
Set type: tissue
Association: gene-tissue associations by differential expression of gene across tissues
Measurement: gene expression by microarray

High expression (1642):
NPVF PSTPIP1 PATL2 TIPARP S100A2 ARK2N BCLAF3 CLIC3 ID1 PCDHB7 E2F5 PODN FAM229B ARB2A CHURC1 FAM181A SSPN HMGN5 ABHD15 ZBTB33 CCN2 ABI3BP DIAPH3 ID3 IRF2BP2
ALDH7A1 CD44 SOX2 DNAAF2 SP3 LINC00671 CNN3 VWCE NEBL-AS1 SLC2A5 CC2D2A C9orf50 SULT1C4 SLC2A9 DYRK3 DARS1 NMI STAM2 AKAP19 HES1 ACKR3 NCR2 CEBPB PON3 C8orf76
NADK2 ARHGAP42 HMGB1 SFRP4 MOGAT1 NUP62CL CD81 TMX1 EXOC5 IFI27L1 MTTP CRCT1 TMEM220 IL20RA ID4 SOX9 FAM180A PSPH GLTPD2 MGMT ANKRD31 FMN2 BBOX1 PLCD1 BAALC
SMAD5 NEK1 ZBTB42 PHF21B FADS1 MICALL2 TAF1B PRR29 C22orf15 ZCRB1 GABRG1 PON2 C8orf34 LIPJ KDM1B COL8A1 ADIG TP53I13 LPAR3 STMND1 ANKHD1-EIF4EBP3 ABCC9 ADGRD2 GRAMD2A SRY
PLEKHF2 LRTOMT CRISPLD1 COL21A1 ECM2 CEP43 PRTFDC1 GALNS ACADL ARHGEF26 NCBP1 SLC51B C12orf42 LINC01590 IQGAP2 FAM124B FAM181B HORMAD2 C6orf52 GBP5 ALDH9A1 HEPH TNFRSF11B AK1 COLEC12
CEP19 AGBL1 SLC24A1 MUSK PIM1 C2orf81 PROM1 DIRC1 PGGHG ODAD2 CRLS1 DHRS3 RFXANK CERS1 PHKG1 DYDC2 RSPRY1 CMSS1 TOB1 ERBB2 EMP2 CETN3 POGLUT3 LARP7 KCTD15
PPP4R3A CFAP184 AGPAT5 DNAAF19 IFT38 DCLK2 LOC390705 BMP2K ELF4 BCL10 TGIF1 TMT1A FHIP2B GAS2L2 C1RL FHAD1 GLI2 FAS IFT46 PCSK4 E2F7 CCN1 CIB1 PHEX SKA2
ENAH ZMAT1 CASC15 PPP2R3B JUN LRRC9 SLC15A2 GNA13 C11orf97 ADGRA3 ARHGAP5 GOLM2 SLC38A3 DRC11 MTM1 EFCAB11 NIPSNAP2 ESD YBX3 RPGRIP1L TEKT4P2 DHX40 BNIP2 POLQ TMC4
TSNAXIP1 ALMS1 FAM107A PGGT1B APOM ITGB4 ITGB8 FBF1 FLT3LG CSRNP1 MT1F RSPH14 PAWR C1QTNF8 DYNC2I2 LIAT1 STOX1 PFN4 ZFP36L2 GPR135 ZHX1 PALLD TYMP TPTE2P3 C10orf105
BTC C1R PRDM5 CHRM4 SRI PRCP MOB1A PRRX1 TMEM67 PPIC C4A PTPRC LRATD2 MIPOL1 FZD3 FGF2 CEBPG NPAS3 PLAAT4 NXT2 RGS22 EHF WWTR1 RHPN1-AS1 CLNS1A
SLPI APPL2 MATN2 AEBP1 SLC2A10 CFAP300 SLC7A11 GJA1 CYP4F12 GBP3 UBE3D TEKT4 ERI1 RAMP1 LINC00471 CRB2 OSBPL11 PLIN5 WFDC3 KATNA1 RNASE4 C9orf43 COL5A1 G3BP1 FTSJ3
PLTP WDR38 BMPR1B ARHGAP5-AS1 MXRA8 SNX31 CLXN TNFRSF19 ENTPD7 GOLIM4 DBI RHPN2 RSPH9 HSD17B8 ANXA1 GASK1B DNAH1 B3GNT9 ELN CAPSL CCDC8 TRDN SNORC SPATA33 FABP5
MYMK CGB5 TXNRD3 DNAL1 PLAAT5 PHYHD1 CAPS TEX9 SLC18B1 SPATA4 FAM167A-AS1 DNAH5 TTC23L USP51 ARHGAP27P1 CTSO UNC119B CRB1 ITPR2 EME2 NPL CLEC3B NCF1C SPACA9 PRDX5
GRAMD4 PPP4R1 C19orf44 ERICH6 ZFP36L1 IFT54 FMO3 PIH1D2 GLIS3 SCIN BCO2 PARD3B GDPD2 GRAMD1C MAGEB2 NAV2 SPATA18 SLC14A1 APLNR SUMF2 LRRIQ1 CFAP58 KANSL1L TNC DPY19L2P3
RNF149 CD99 ENKUR C11orf65 CD109 HEY2 NKAPP1 LZTFL1 PLOD2 HSPB8 UBR5 CCDC191 ZBBX KIF4A CCDC30 COLCA1 CFAP210 NELFE B3GNT5 WDR49 FAM74A1 ANKRD45 ANXA2R CFAP52 IFT88
CSRP2 RABL2B SP140 RBM43 GRAMD2B ITPRID2 USP43 CEP126 CCDC102A IRAK1BP1 PABIR3 FAM76A TRAF3IP2 HMGB1P16 LINC00310 PIERCE1 CFAP61 CCDC89 DNAI3 FAM216B LRRC34 DNAAF3 ZNF20 ZNF646 FAM86B1
AGT SOX9-AS1 CCDC125 TTC21A DNAH2 CDNF PABPC3 CFAP44 FLACC1 PLSCR4 SPATS1 SLC12A4 DNAAF4 MORN5 CA13 HKDC1 CIMIP2C SERPINA3 GSDMD TTC29 ZNF19 EFHB FBXW10 CDKL3 AXDND1
CCDC17 BBS9 TEAD1 TNNI3 EMP3 CNTN3 CETN2 WEE2-AS1 CAPS2 EFCAB12 ANKFN1 CATIP CLYBL VSIG10L ABITRAM CEP83 CCDC78 APOBEC3G TIPIN SORBS1 PAMR1 TEKT3 PPP1R42 RSPH1 MIR99AHG
LRP2BP BBOF1 CFAP46 SLC1A3 CABCOCO1 VWA3A FANCF EFCAB6 MTF1 ROPN1L MARCHF10 ENO4 INTU TRDMT1 CCDC39 NEK4 MLC1 KIAA0825 ZNF438 LRRC46 AK7 DRC12 LCN12 TMEM123 CRIP1
DNAH10 ZNF474 DCDC1 SAXO2 ANTXR2 FLJ38668 CHRFAM7A DNAAF8 ZMYND12 CFAP92 MLF1 LRRC70 PCDHB4 SAXO4 IFT70B LOX IQUB POTEI DNAH12 CFAP96 FGD3 ODF2L DMD MEIG1 DRC2
DYNLT5 CLDN4 PTGDR GALNT3 MAT1A DNAH9 TOGARAM2 CCDC146 CFAP20DC SERPINI2 WDR73 LCA5L CFAP53 TSGA10 USP24 CCDC81 IK LRRC27 LRRC23 IFT81 FBXO15 TMEM254 MYLK3 FANK1 CFAP47
TIGD4 ZNF473CR CFAP206 DRC3 FBXO36 AK8 CFAP221 MYCBPAP DNAH3 HYDIN ARRDC4 IQCK IQCH CFAP73 SPAG16 TMEM231 TMEM232 NHLRC4 PPP1R16A DYNLRB2 KCNRG WDR19 CFAP299 RSPH10B PPP1R13L
RFX2 RARRES2 FSD1L MNS1 HIPK1 DRC9 SGMS2 WDR54 DNAH7 BIRC2 HEMK1 CEACAM22P SMPD2 CFAP263 LOC339803 CD36 FBXL13 PPIL6 DNAH6 ULK4 RASSF9 PSAT1 SPICE1 MINDY4 IFT172
DYNC2H1 ZNF735 TDRD3 MRE11 MARVELD2 ZNF606 CXCL16 SPEF2 DZANK1 CACNG6 PFKFB3 BMP3 TPTE CFAP107 DRC8 PTPN21 S100A3 WWOX PROS1 NEK11 PCDHB16 DRC10 CFAP90 ARMH1 PPP1R36
NXF2 DYNC2LI1 GASK1A TRPS1 SPATA6L ABCC4 SNCAIP DUSP18 ACAP2 AQP4-AS1 FAM161A AHCYL1 C20orf96 STK33 DCAKD FABP5P3 CDK2AP1 DYNLT1 CHST6 SDHAF3 PCNX4 AKAP14 CFB BBS12 POU2AF3
DNAI4 RSPH4A CCDC163 CIMIP6 DNAI7 WARS2 ADGRF1 TRIP6 SLC22A4 TMEM218 DNAAF5 DTNA PLEKHA7 DNAAF1 TMEM238 CCDC74A CNTRL CIRSR BMPR1A SCGB1D1 ANKMY1 SERP1 ZNF214 DLEC1 KLKB1
CYP4F11 IFT43 EGF SLC16A11 LSM14A PLEKHA5 CFAP69 INPP5D IFT74 TXLNB DOCK7 RNF32 FBLN1 LRRC3 FLNC DRC1 TSPAN3 ZNF395 CAPRIN1 VGLL4 GPR183 HSD17B14 TP53AIP1 CLHC1 STXBP4
IFRD1 EFEMP1 ZSCAN18 FOS HNRNPF SAPCD1 GLIPR1L2 CEP89 CIBAR2 FAM111A NME9 IFT20 TRIM34 KIF24 SMO AHNAK WEE1 ZNF217 ZNF311 SLC41A1 CFAP126 AQP4 ATP8B3 DRC4 CHST14
FYB2 POLD3 MORN2 TWSG1 EMP1 CCDC74B RIPOR3 POTED DICER1-AS1 DNAAF11 WDR35 BMP7 MEGF6 CFAP298 DNAJC25 LAMA1 CAPG CCDC170 GPR75 C22orf23 SLC16A1 TRIL PTGR2 GTF2F2 SYNPO2
RAB13 WWC1 ZNF396 GOLM1 INSL5 DAW1 PCLAF PABPC1 SERPINE2 SPHK1 ABCC6 CLU CYP39A1 CCDC121 CFAP161 EZR STON2 JUND IQCE TDH SPAG6 CASC2 PSENEN ADAMTSL3 C10orf67
MYB LRP10 GIMAP2 TPPP2 DNALI1 ARHGAP18 CFAP251 CEBPA PTTG1IP RPP38-DT UHRF1 ZNF683 SLC39A12 EFHC2 RUVBL1 ARL6IP6 LMLN ESF1 RAB36 ENKD1 ODAD4 PAXBP1 RIPK2 EAF2 FSIP1
RABL2A SLC27A6 GMPR PPT1 CFAP70 LEKR1 SYTL3 PBLD LCA5 YES1 SNX5 TMEM107 ZNF268 HNMT RIBC1 STPG2 CWC27 ZNF295-AS1 PDLIM5 PACRG NSMCE1 PATZ1 MTMR11 RAB20 CPSF2
TSPAN6 SFRP2 DNAAF10 PRPF40A CD2 CCL2 FZD6 SPATA24 CSPP1 MAPK15 TMEM243 ODF2 CENPK SPMIP6 WRN COL28A1 JHY CCDC181 UBAP1L IFT140 CWC25 WDR31 IFT70A RIMKLB CFAP43
CCDC15 PDPN GON7 CEP162 GRTP1 ANTXR1 C2orf92 GAL3ST4 TMPRSS5 C19orf18 DNAJB13 ATP13A4 C1QC C6orf118 LIFR CIMIP5 TTLL3 APH1B CFAP276 LRP6 ZMYND10 KDM3B ODAD3 OSCP1 SNTB1
ZC2HC1C MSH5 BBS5 EPHX2 KRTAP5-8 MTARC2 CIMAP3 NME5 LOC100132356 ARMC2 KIF27 TCTN1 RFX4 LPAR4 MYCBP SHQ1 GEM FIBIN METTL27 PCDHB8 BCL2L12 GBP1 RBKS LRIG3 SPA17
FOLR1 DCDC2 GOLGA2P11 GPR19 DHRSX C11orf16 CAST WDR91 HMGB2 TGFB2 CMTM6 ZNF548 IFT56 GK3 GLB1L SLC25A35 EPPK1 FOXJ1 LRRC43 GSTM2P1 CCDC13 CP NFATC1 TMEM47 MOSPD1
KATNAL2 CLEC2D ARL13B RPGR SPAG8 NPHP1 COL6A2 CD24 RNF19A SLC6A16 KIF9 NSUN7 EFHC1 TM9SF1 SUGT1P4-STRA6LP-CCDC180 TDRP CFAP91 DNAI1 TMEM234 MDH1B TEKT2 MROH7 CCDC40 ST6GALNAC2 MOK
SERPING1 NELFA DSE CASP7 FAT1 MYOZ1 CSMD3 NFATC2 CHI3L2 PIBF1 DNAJC10 TCF7L1 FBXO8 MRAP PRKD3 SPATA6 KIF19 ITGA2 UBXN10 ABRAXAS1 LOC442113 MASP1 SLC22A13 CHPT1 FAM182A
LOC283683 IGFBP5 CYBRD1 ITPRIPL2 SPRTN F5 F11R SLC60A2 NWD1 UQCC5 IFT27 SPX MAP7D3 DPY19L2P2 UBXN11 HACD4 IFI30 TNFRSF1A CNOT1 PSMB11 OTX1 TSLIG2 SOD3 CMTM3 BCL2L11
HK2 FAR2P1 GADD45B CEP290 RSPH3 MGST1 NIN RAVER2 PXYLP1 ZCCHC9 ZNF788P ACOT13 SREBF1 RO60 CENPS ERI2 PLEKHA4 HEXA-AS1 TGFBR3 GEMIN8 TRIM6 TPPP3 AKNA CLIC6 CFI
KCNJ13 PKD1L2 TAF9B DDR2 DENND2B GPX8 ADIRF OFD1 SNED1 DNAJC15 TEX26 CDCA7 HEATR5A TTC12 AGPAT3 PLA2G4A RHPN2P1 C15orf62 P4HA1 PFKFB2 CASP9 SLC38A6 LINC01114 FCGR2A KIF7
LAPTM4A IRF2 DZIP3 ZNF511 EVI5 CXCL2 ULK4P3 LIX1 ZNF23 GOLGA2P5 THAP6 CEP95 PCBD2 HHAT LOC100131294 C16orf46 CHST3 MPDZ ACSS3 H2AC20 TYW2 LOH12CR2 GJA8 ANG MDFIC
SERBP1 ARHGAP12 CBX1 GSTM5 HMGN2P15 MMP14 CD63 HMGB1P1 B9D2 H2AC12 CLDN23 MSTN CKS1BP6 NEDD1 COQ7 TMEM35B RBBP8 SEPTIN11 SREK1 RP2 SLC30A5 IFT22 CRLF3 C1orf56 AK9
PEX11A HMGN3 PRTG WWC2 ACE2 NRARP MAFIP LINC02875 SLC16A5 GSTA3 ARHGAP4 DEUP1 GFAP SPACA3 AKAP13 ENTREP1 SUGCT SLC39A12-AS1 ZNF717 MSI2 FLJ45079 PLEC METTL15 ZSWIM9 SAXO6
CDC14A PBXIP1 TAB2 LOC400684 NOTCH2 TCTN2 AGTRAP RBM41 CNMD GPANK1 RFX3 UBQLNL PPP4R3B DNAI2 UBALD2 CTSH LTBP1 ITGA6 AMOT ROR2 DDX59 S100A16 SMN2 TP73 CYSLTR2
TXNIP BCAR3 ZNF701 ERCC6 AKR7L MFRP DDX54 NEBL RAB29 FUBP3 SCT WWC2-AS2 TCF7 ZNF840P VCF2 PAPLN ZNF658 ABCA1 RDH10 ALMS1P1 HERC5 RB1 HRCT1 ERLIN2 ERAP1
RAB23 ZNF763 PRDX6 CCDC14 SAMD9L COXFA4L3 PLCE1 ADAMTS9 CEP164 PYROXD2 HESX1 SWSAP1 B9D1 HHIPL2 SMAD1 LOC389705 EID3 SAP30BP SYNE3 C1GALT1 ELMOD2 CKLF CEP128 TMEM150A KIAA1671
CIRBP-AS1 JUNB SWAP70 CLPX WDPCP GTF2IRD2P1 H2AC21 MGC24103 TP53BP2 TMEM164 ACOX2 CCDC122 HIPK3 DDB1 MYOM1 DYNLT2B SLC16A9 MRPS16 ERICH2 PLEKHG4B ANKRD26 ZNF846 YBX2 CYS1 DDX3Y
C8orf88 PLRG1 REST CDC42EP4 PTPMT1 RAD9A GALC C5AR1 KCNA5 GLT8D1 DMC1 RREB1 HPSE2 SGPL1 FAM228B MSX1 CDADC1 TTC8 SLC25A21-AS1 ANKRD54 DMGDH CCL15 SLC7A2 ERMARD ACP6
DUSP1 GAS2L1P2 STX2 SYNM ZNF404 ROBO3 ASPH TRPC6 ANKAR FOXN3-AS1 CXCR4 TRAM2-AS1 TTLL5 MSR1 RASA3 LAMB2 ZNF558 TNFRSF10B IL17RD YOD1 ANGPT1 CATSPERE CAT MLLT1 FXYD1
JAKMIP2 MYOF TMEM68 BBS4 ST13P4 SOX21 PTBP1 RIIAD1 IL4R CCDC157 ECRG4 PCDHB9 CDC45 KCNMB1 GSTM1 SULT1C2 FKRP C1orf198 AFG1L FAM182B OGFRL1 TNFAIP8 NKAP DUT PAQR7
TMBIM6 YAP1 TMEM54 SAMD15 GSTM4 SCAF11 ASXL2 FPGT OSGIN2 SLC66A3 EFCAB7 MMP7 IDE FBXW9 NHSL2 ZNF334 SLC30A1 ANGPT2 ARFIP1 SEC61B GPR132 C5orf15 HVCN1 FSTL1 SDCBP2
SNHG10 SBSPON H2AB1 RIPK4 APC2 RNF38 PHGDH MAP4K1 ZFP3 VIM CD58 RARG TRIP4 CD69 SPOP WFDC21P LOC100289361 ZNF69 FADS2 XPNPEP3 CHORDC1 MOB1B PI15 SNAPC1 SERPINB6
STK36 PAQR3 NAGA NES DERL3 NCBP2 SMIM30 GNG5 CCDC138 PPARA SPAG1 CD226 PRSS45P IL18 C5 PTK7 CCNA2 PABPC5 FER1L5 ZNF70 BBIP1 ARHGEF5 NSUN6 MAP3K8 MRO
PHF5A ABHD4 CXorf38 PIPOX RBM22 NUPR1 IFT52 MTHFD2L PMP2 RNGTT PARD3 TFEC ATG9B FAM151B METRN SVOPL CDKL2 SANBR TASOR COX6B2 LYPD2 AKR1E2 CIBAR1P2 CRLF1 STPG1
PROCR CEBPD KLHL21 TCEA1 TUBB4B GATM IFTAP LRRC74BNL ZNF555 SELENON CCDC158 SLC15A3 COMT INCA1 NIPBL TMCO4 LOC728613 CCDC66 CEP112 PHF11 TOR1AIP1 MIR1915HG FER LINC00886 ZNF486
ZBTB25 AKR7A2 PLPP3 ANO6 PPP1R10 NXF5 NOTCH2NLA CCT6B KLF3-AS1 GORAB VEZF1 ZNF443 BAZ1A DPYSL3 CAPN8 PLCD3 NEDD9 LRRC36 CALR TLR3 TMED7 SRSF5 HMGN1 DPP7 CAB39L
FAM167A PPP1CB SPATA1 LOC100049716 ACACB THADA NR2F1 CYBB TGIF2 MT1G ZNF837 MRC2 SFTPD TGFBI TCTN3 RPE65 KRTAP1-3 AK3 SPATS2L ERAP2 TRIM56 NEK10 DAAM1 DDX5 VSTM2B
TTC4 IL7 RNF20 KANK1 TRAM1 TBL1Y RHBDD1 POU3F2 RSAD2 SPPL2A SORD ZBTB10 BAMBI TVP23C RAET1K P3H2 S100A13 CPAMD8 MAML2 RHCE EEF1AKMT1 ODC1 PRKD1 LINC01249 RFX1
SMOC1 SF3B6 EP400P1 ARHGEF6 GRSF1 WDR90 LOC389765 RBM6 SLC9B1 CCDC80 DRICH1 ZNF594 AIM2 HSPBAP1 CITED4 CKS1B CDKN1A HIBCH SMARCE1 SHLD2 RIPK1 EIF5B SLC40A1 SOCS3 LPP
CLEC7A MPLKIP CRNDE CFAP418 PRPF38A PCDHGB6 OR13C2 GOLGA8J PCDHGA3 STK32A LAMA4 EPCIP-AS1 TCP11L2 HLA-E DHFR2 SPACA5 IGF2BP2 LIMK2 GOLGA2P10 SPARC CCDC24 PDIA3 MUC20 ISLR SLC9B1P1
HMG20B PI4K2B SPR BBS2 ITGB5 IKZF2 CYB5D1 ZNF790 RIN2 TMEM237 MYO1F CCDC102B HSP90B1 UACA MAFF FHL1 TET2 NUMB ZBED1 CHST5 STARD8 RGL3 F3 RILPL2 CFAP157
ZNF440 CLEC18B KRTAP19-2 RAB40A IDNK TCF3 TMF1 TMEM89 HDAC7 CNGA3 DYNC2I1 CD48 NR4A1 MIPEP IMMP2L TTC36 RECQL5 RBP1 IFI27L2 H2BC13 DSC2 IQGAP1 DOK1 IGSF10 CFAP119
UFL1 OSM GPR39 IFT80 DPY19L2P4 TTR PBRM1 IGF1R DNAJC1 AKR7A3 CTBP1-DT KRT32 STX17-AS1 NMB KRT7 DAP LOXL3 CARF ATF3 SRL TRIM39 CHST9 LOC145837 CCR5 OSMR
PDLIM3 DDX52 CYP11A1 KRT17P5 THNSL2 ZBTB41 IRX2-DT DTWD1 OR7E24 ROCK1 PNRC2 GZMA TJP2 CST5 LOC401913 MYL3 SSB CDH2 SKIL ZEB1 VSX1 LOC646903 NHLRC2 C6orf62 PHYKPL
TMEM74 GSTP1 GK PPM1J LOC100128108 ODAD1 ATP1A1-AS1 PAK4 GPX7 MT1M AGA IPO11 SGCD CCDC34 SS18 PLXDC2 SLC25A29

Set: paraventricular nuclei, left of thalamus, left
